neural tube
Danio rerio, FishEnrichr library Anatomy GeneRIF

Set type: genes linked to the term through PubMed papers that mention both

Genes (57):
brd2a, crb1, crb2a, crb2b, draxina, eve1, foxa2, foxa3, foxg1a, gbx1, gli1, gli2a, gsk3ba, her4.2, hmx4, hoxb1b, ift172, ift57, ift88, ihhb, kif11, kif7, lgr4, lgr6, lhx2b,
lhx9, mab21l1, mab21l2, map1b, mir9-7, mmp25b, nr4a2b, olig2, pals1a, pax2a, pax6a, pbx2, pbx4, plxnb2a.1, plxnb2b, prdm12b, ptk7b, rtn4a, rtn4b, shha, smad3a, smad3b, sox21a, tcf7l1a, tshz1,
urp1, urp2, wnt8a, zic1, zic2a, zic2b, zic4
